NFAT5 (nuclear factor of activated T cells 5)
Homo sapiens, ChEA3 tissue library, circulatory

Content: genes co-expressed with the factor in samples of this tissue

Co-expressed genes (300):
POU2F1, ARID1B, AAK1, ZBTB44, UBN2, ZNF445, KCNJ13, DGKH, PHIP, PHC3, KMT2C, SCAF11, AGO3, LHFPL5, SMG1, LPP, B4GALNT2, USP49, KLRD1, RP11-157K17.5, MKLN1, SERPINA10, KLF8, EYS, SPATA6L,
MBD5, FAM241A, NUFIP2, PCDHA4, DDHD1, USF3, NIPBL, ZNF506, POU5F2, ADAM32, RCOR3, ZEB2, PIAS1, GLB1L3, ZNF431, AC092881.1, NXNL2, ZBTB25, NPEPPS, RPAP2, ACSM2A, ASB4, BLOC1S6, AC073333.1, APOL4,
HMBOX1, N4BP2L2, ZNRF2, ATXN7, TET2, PFN1P2, AFF1, ZNF708, REV3L, SPDYE5, EPPIN, INO80D, SZT2, ATP10B, HELB, ZNF37A, FOXN3, TIGD1, ZNF529, LRRTM2, AP000769.1, OMG, BMS1P1, RP11-226E21.4, ZMYM2,
TRAPPC3L, CFL1P1, BAZ2B, QKI, CCDC125, CLMN, RP11-646I6.3, GRK3, FCHO2, TRIM33, OPHN1, RP11-153M7.3, SYT15, C4orf36, IGFL4, PDE6A, LRCH3, CYB5R5, CYB5R4, OLA1P3, ATAD2B, RBM33, TPH2, RP11-484L7.2, ARID2,
FGF13, ZDHHC15, CYSLTR1, ASPA, POGZ, ZNF154, AEBP2, NOPCHAP1, GOLGA2P5, CTD-2311M21.2, KDM7A, CTD-2554C21.2, REL, SCART1, MBTD1, NKTR, RBMS1, CD302, MTRFR, MAK, TAOK1, AKR1B15, CDKL5, SFT2D2, CFLAR,
KMT2A, SPDYE16, EFCAB13, STARD9, ZNF347, UBXN7, EIF4E3, ZC3H11D, PTEN, SHOC1, MPV17L, GPR18, ZNF207, NR2C2, RP11-453N18.1, TMEM170B, ARL17A, ERVW-1, RFX3, ZBTB37, BRWD1, NUDT16L2P, NSD3, HTN1, PAPOLA,
TEX35, CD38, TUT4, ZNF233, ATF7IP, ZC3H11A, CCDC30, GALR1, ZNF280D, DMTF1, TMEM45A, NPAP1, STK33, ZFYVE16, ABI2, ANKLE1, WNK1, SMAD2, ZNF8, DELEC1, CYP46A1, ZNF264, KANSL1L, TMC2, C4BPB,
PCNX1, NEDD4, CLN5, GPR155, ODF2L, HECTD2, HOOK3, PGBD2, INTS6, ZBTB20, RP11-9J18.1, KRABD5, AL023806.1, AP3B2, RP11-203I2.2, UNC80, TTC34, CREBZF, MYORG, RP11-386I23.1, PIKFYVE, MIPOL1, KPNA5, MUC20, RP11-504P24.3,
RP11-33B1.1, ZFP14, SHPRH, DDX17, NPIPB5, FNTA, CD180, RP11-308D16.2, SYN3, MBNL3, C2CD3, ZNF292, TMEM236, PARP15, ATOSA, ZNF791, CARINH, TTC7B, AC008072.1, RLIMP1, L2HGDH, XRCC2, ZNF37BP, AP002962.1, MARCHF1,
ALG13, ORC4, FAM47E, CYSLTR2, LRRC37BP1, KIAA0825, IFNW1, WDPCP, SLC35A3, RP11-455G16.1, EFCAB5, CC2D2B, CFAP69, CLEC4E, DLEU1, GATAD1, ANKRD20A19P, HAPSTR1, LRIG2, ZNF670-ZNF695, PTAR1, VAMP4, SLC25A36, DPY19L2P2, KCNV1,
ANKRD10, NPIPB9, PDS5B, TAS2R64P, SSBP2, NPIPB4, LATS1, DIP2C-AS1, ZNF480, SPATA6, BPTF, SCAI, GADL1, DYNAP, MED28, RP11-749H20.3, SREK1, CTDSPL2, FAM135A, HELZ, OPRM1, ZNF562, ZNF546, ZNF587, UTS2B,
LNPEP, A2M, TEX9, SOX5, JAK2, POC1B, SEMA6A, ATRX, ZNF440, CSF1R, PLEKHA1, HIPK3, ABO, CCDC122, STK3, RPS6KA5, CRLF3, TET1, DENND6A, VNN3P, RASEF, ACSM2B, CCDC171, FTO, ANKRD36BP2
